GO term: DNA damage checkpoint signaling
Species: Homo sapiens
Database: Gene Ontology annotations
Description: A signal transduction process that contributes to a DNA damage checkpoint.
Identifier: GO:0000077
Synonyms: DNA damage checkpoint; signal transduction involved in DNA damage checkpoint
Parent terms: is a DNA integrity checkpoint signaling; is a signal transduction in response to DNA damage
Child terms with annotated genes: mitotic DNA damage checkpoint signaling (64)
Aspect: biological process
Evidence codes: IBA biological aspect of ancestor; IDA direct assay; IEA electronic annotation; IMP mutant phenotype; ISS sequence or structural similarity; NAS non-traceable author statement; TAS traceable author statement

Genes annotated directly (36):
- ATM (ATM serine/threonine kinase): involved in, IDA PMID:30886146; IBA; IEA
- ATR (ATR checkpoint kinase): involved in, IDA PMID:14657349; IDA PMID:21705319; IDA PMID:21777809; IBA; 1 more
- ATRIP (ATR interacting protein): involved in, TAS PMID:14657349; IEA
- BRIP1 (BRCA1 interacting DNA helicase 1): involved in, NAS PMID:14576433
- CDC5L (cell division cycle 5 like): involved in, IMP PMID:24332808
- CEP63 (centrosomal protein 63): involved in, ISS
- CHEK1 (checkpoint kinase 1): involved in, IDA PMID:12660173; IDA PMID:16963448; IMP PMID:19716789; IEA
- CHEK2 (checkpoint kinase 2): involved in, TAS PMID:10617473; TAS PMID:9889122
- CLOCK (clock circadian regulator): involved in, IMP PMID:21659603
- CLSPN (claspin): involved in, IMP PMID:16963448
- DONSON (DNA replication fork stabilization factor DONSON): involved in, IMP PMID:28191891
- DOT1L (DOT1 like histone lysine methyltransferase): involved in, IBA
- DTX3L (deltex E3 ubiquitin ligase 3L): involved in, IMP PMID:28525742
- E2F1 (E2F transcription factor 1): involved in, IMP PMID:12717439
- ERCC6 (ERCC excision repair 6, chromatin remodeling factor): involved in, IMP PMID:25820262
- FBXO6 (F-box protein 6): involved in, TAS PMID:19716789
- GNB1L (G protein subunit beta 1 like): involved in, IMP PMID:37541219
- H2AX (H2A.X variant histone): involved in, IDA PMID:17974976
- HINFP (histone H4 transcription factor): involved in, IMP PMID:17974976
- HUS1 (HUS1 checkpoint clamp component): involved in, NAS PMID:19464297; IMP PMID:21659603; TAS PMID:9878245; IEA
- INTS7 (integrator complex subunit 7): involved in, IMP PMID:21659603
- LYN (LYN proto-oncogene, Src family tyrosine kinase): involved in, IDA PMID:10891478
- MAP3K20 (mitogen-activated protein kinase kinase kinase 20): involved in, IMP PMID:11836244
- NBN (nibrin): acts upstream of or within, IDA PMID:12529385
- PARP9 (poly(ADP-ribose) polymerase family member 9): involved in, IMP PMID:28525742
- PRPF19 (pre-mRNA processing factor 19): involved in, IMP PMID:24332808
- RAD1 (RAD1 checkpoint DNA exonuclease): involved in, NAS PMID:19464297; IMP PMID:21659603; IEA; IBA
- RAD9A (RAD9 checkpoint clamp component A): involved in, NAS PMID:19464297; IMP PMID:21659603; TAS PMID:8943031; IEA
- RHNO1 (RAD9-HUS1-RAD1 interacting nuclear orphan 1): involved in, IMP PMID:21659603; IDA PMID:25602520; IEA; IBA
- RPA4 (replication protein A4): involved in, IDA PMID:19942684; IEA
- STK38 (serine/threonine kinase 38): involved in, IDA PMID:32537488
- TIPRL (TOR signaling pathway regulator): involved in, IMP PMID:17384681
- TOPBP1 (DNA topoisomerase II binding protein 1): involved in, IDA (has input RAD9A) PMID:17575048; IDA PMID:21777809; IDA PMID:31135337
- TP53BP1 (tumor protein p53 binding protein 1): involved in, IBA
- UFL1 (UFM1 specific ligase 1): involved in, IDA PMID:30886146
- USP28 (ubiquitin specific peptidase 28): involved in, IMP PMID:18662541; IBA

Genes annotated directly: involved in, IEA (5):
EIF2AK4, HUS1B, RAD17, RAD9B, RPA2

Complexes and other annotated entities (1):
- Checkpoint clamp complex: involved in, NAS PMID:19464297

Further genes annotated to more specific terms (51):
- BLM (BLM RecQ like helicase)
- MUS81 (MUS81 structure-specific endonuclease subunit)
- FANCD2 (FA complementation group D2)
- EME1 (essential meiotic structure-specific endonuclease 1)
- RFWD3 (ring finger and WD repeat domain 3)
- FZR1 (fizzy and cell division cycle 20 related 1)
- NOP53 (NOP53 ribosome biogenesis factor)
- BRCC3 (BRCA1/BRCA2-containing complex subunit 3)
- DBF4 (DBF4-CDC7 kinase regulatory subunit)
- TAOK1 (TAO kinase 1)
- MDC1 (mediator of DNA damage checkpoint 1)
- TIMELESS (timeless circadian regulator)
- CDC14B (cell division cycle 14B)
- PLK1 (polo like kinase 1)
- ABRAXAS1 (abraxas 1, BRCA1 A complex subunit)
- MUC1 (mucin 1, cell surface associated)
- FBXO31 (F-box protein 31)
- TAOK2 (TAO kinase 2)
- NEK11 (NIMA related kinase 11)
- EME2 (essential meiotic structure-specific endonuclease subunit 2)
- TRIM39 (tripartite motif containing 39)
- SDE2 (spliceosome associated SDE2)
- RPS27L (ribosomal protein S27 like)
- CDKN1A (cyclin dependent kinase inhibitor 1A)
- UIMC1 (ubiquitin interaction motif containing 1)
- RINT1 (RAD50 interactor 1)
- TICRR (TOPBP1 interacting checkpoint and replication regulator)
- FOXN3 (forkhead box N3)
- ATF2 (activating transcription factor 2)
- DTL (denticleless E3 ubiquitin protein ligase adapter)
- PRKDC (protein kinase, DNA-activated, catalytic subunit)
- TSNAX (translin associated factor X)
- BABAM1 (BRISC and BRCA1 A complex member 1)
- CDK5RAP3 (CDK5 regulatory subunit associated protein 3)
- BRCA1 (BRCA1 DNA repair associated)
- CDK1 (cyclin dependent kinase 1)
- CDK2 (cyclin dependent kinase 2)
- IER3 (immediate early response 3)
- TRIAP1 (TP53 regulated inhibitor of apoptosis 1)
- CCND1 (cyclin D1)
- MRE11 (MRE11 double strand break repair nuclease)
- WAC (WW domain containing adaptor with coiled-coil)
- BABAM2 (BRISC and BRCA1 A complex member 2)
- TIPIN (TIMELESS interacting protein)
- CDC7 (cell division cycle 7)
- MRNIP (MRN complex interacting protein)
- TP53 (tumor protein p53)
- TAOK3 (TAO kinase 3)
- DGKZ (diacylglycerol kinase zeta)
- BRSK1 (BR serine/threonine kinase 1)
- MBTPS1 (membrane bound transcription factor peptidase, site 1)
